# aniridia-cerebellar ataxia-intellectual disability syndrome

Organism: Homo sapiens
Source: GenCC gene-disease validity submissions

Genes (2):
- ITPR1 (inositol 1,4,5-trisphosphate receptor type 1): moderate (autosomal recessive, Ambry Genetics); strong (autosomal dominant, Ambry Genetics); definitive (autosomal dominant, ClinGen) PMID:8538767 PMID:11334652; definitive (autosomal recessive, ClinGen) PMID:8538767 PMID:27108797; 8 more
- PAX6 (paired box 6): supportive (autosomal dominant, Orphanet) PMID:17148041 PMID:17595013

Identifier: MONDO:0008795
